# Leber hereditary optic neuropathy

Organism: Saccharomyces cerevisiae S288C
Source: Alliance of Genome Resources disease annotations
Evidence codes: IEA electronic annotation; IMP mutant phenotype; ISS sequence or structural similarity

A maternally linked genetic disorder that presents in mid-life as acute or subacute central vision loss leading to central scotoma and blindness. The disease has been associated with missense mutations in the mtDNA, in genes for Complex I, III, and IV polypeptides, that can act autonomously or in association with each other to cause the disease. (from Online Mendelian Inheritance in Man, http://www.ncbi.nlm.nih.gov/Omim/, MIM#535000 (April 17, 2001))

Associated genes (5):
- ATP6 (F1F0 ATP synthase subunit a): implicated, IMP PMID:37083953; ISS based on MT-ATP6 (Hsa) PMID:37083953 | implicated via orthology, IEA based on MT-ATP6 (Hsa)
- ENV9 (Env9p): implicated via orthology, IEA based on RDH12 (Hsa)
- NDI1 (NADH-ubiquinone reductase (H(+)-translocating) NDI1): implicated, ISS based on MT-ND4 (Hsa) PMID:17320357
- PCP1 (rhomboid protease PCP1): implicated via orthology, IEA based on PARL (Hsa)
- SOD2 (superoxide dismutase SOD2): implicated via orthology, IEA based on SOD2 (Hsa)

Further genes annotated to more specific terms (1):
- ETR1 (enoyl-)

Identifier: DOID:705
Synonyms: hereditary optic neuroretinopathy; Leber's Hereditary Optic Atrophy; Leber's Hereditary Optic Neuropathy; Leber's optic atrophy; Leber's optic neuropathy; Leber hereditary optic atrophy
Parent terms: is a mitochondrial metabolism disease; is a Hereditary Optic Atrophies
Child terms with annotated genes: Leber plus disease (2)
